# cAMP-dependent protein kinase complex

Organism: Saccharomyces cerevisiae S288C
Source: Gene Ontology annotations
Aspect: cellular component
Evidence codes: IBA biological aspect of ancestor; IDA direct assay; IEA electronic annotation; IGI genetic interaction; IPI physical interaction; NAS non-traceable author statement

An enzyme complex, composed of regulatory and catalytic subunits, that catalyzes protein phosphorylation. Inactive forms of the enzyme have two regulatory chains and two catalytic chains; activation by cAMP produces two active catalytic monomers and a regulatory dimer.

Genes annotated directly (4):
- BCY1 (cAMP-dependent protein kinase regulatory subunit BCY1): part of, NAS PMID:3037314; IEA; IBA
- TPK1 (cAMP-dependent protein kinase catalytic subunit TPK1): part of, IDA PMID:12024012; IPI with BCY1 PMID:12024012; IGI with BCY1 PMID:3036373; NAS PMID:3037314; 2 more
- TPK2 (cAMP-dependent protein kinase catalytic subunit TPK2): part of, IDA PMID:12024012; IPI with BCY1 PMID:12024012; IGI with BCY1 PMID:3036373; NAS PMID:3037314; 2 more
- TPK3 (cAMP-dependent protein kinase catalytic subunit TPK3): part of, IGI with BCY1 PMID:3036373; NAS PMID:3037314; IBA; IEA

Identifier: GO:0005952
Synonyms: 3',5' cAMP-dependent protein kinase complex; 3',5'-cAMP-dependent protein kinase complex; adenosine 3',5'-cyclophosphate-dependent protein kinase complex; cyclic AMP-dependent protein kinase complex
Parent terms: is a intracellular protein-containing complex; is a serine/threonine protein kinase complex
